Organism: Homo sapiens
Source: Harmonizome dataset PFOCR Pathway Figure Associations 2023
Set type: pathway

Genes (7):
BOC, GAS1, SMO, FN1, EGF, HHIP, GPI

Set: PMC2939362__F1
Domain organization of proteins in the Hh signaling pathway (Pathway Figure Optical Character Recognition, )
Study: PMC2939362
Link: https://pfocr.wikipathways.org/figures/PMC2939362__F1.html
